Organism: Mus musculus
Source: Gene Ontology annotations
Aspect: biological process
Evidence codes: IMP mutant phenotype

Genes annotated directly (1):
- Tctn1 (tectonic family member 1): acts upstream of or within, IMP (occurs in neural tube floor plate) PMID:16357211

GO term: central nervous system interneuron axonogenesis
Generation of a long process that carries efferent (outgoing) action potentials from the cell body towards target cells from a neuron located in the central nervous system whose axons remain within a single brain region.
Identifier: GO:0021956
Parent terms: is a central nervous system neuron axonogenesis
